Organism: Homo sapiens
Source: Enrichr library Rummagene kinases
Set type: gene sets mined from supplementary tables of open-access papers
Resource: https://rummagene.com/

Genes (54):
ACTN1, AHCY, ALDOA, ANXA1, ARPC3, CALR, CAND1, CAP1, CBX3, CDC42, CFB, CLIC1, EEF1D, ERP29, ETFA, FLNA, FLNB, FSCN1, GNS, GSTP1, HINT1, HMGB1, HNRNPL, ISYNA1, KRT81,
KTN1, LMNB1, NASP, NPM1, NUTF2, OLA1, P4HB, PDIA3, PDIA4, PDIA6, PGAM1, PGAM4, PPIA, PPIB, PRDX5, PRPF19, RALY, SEPTIN7, SF3A3, SPAG1, SYK, SYNC, TKT, TLN1, UBA1,
VDAC1, VDAC2, XRCC5, XRCC6

Set: PMC8756661-13075 2021 2698 MOESM5 ESM.docx-0-Table S3 Proteins Unique To CIT ECV304 Immunoprecipitates CIT
Study: PMC8756661
